Atg8 ligase activity (GO:0019776)
Homo sapiens, miEAA, GO Annotations indirect mature

microRNAs (11):
- hsa-miR-9-5p
- hsa-miR-155-5p
- hsa-miR-30d-5p
- hsa-miR-181a-5p
- hsa-miR-19b-3p
- hsa-miR-19a-3p
- hsa-miR-299-5p
- hsa-miR-30e-5p
- hsa-miR-224-3p
- hsa-miR-34a-5p
- hsa-miR-10a-5p
